Organism: Homo sapiens
Source: Enrichr library HuBMAP ASCTplusB augmented 2022
Set type: marker genes of a cell type
Resource: https://hubmapconsortium.github.io/ccf-asct-reporter/

Genes (102):
- ACAP3 (ArfGAP with coiled-coil, ankyrin repeat and PH domains 3)
- ADAMTS2 (ADAM metallopeptidase with thrombospondin type 1 motif 2)
- ADAMTS7 (ADAM metallopeptidase with thrombospondin type 1 motif 7)
- ADAMTSL1 (ADAMTS like 1)
- ADAMTSL5 (ADAMTS like 5)
- ADGRA2 (adhesion G protein-coupled receptor A2)
- ADGRB2 (adhesion G protein-coupled receptor B2)
- AGAP2 (ArfGAP with GTPase domain, ankyrin repeat and PH domain 2)
- ANLN (anillin, actin binding protein)
- ANPEP (alanyl aminopeptidase, membrane)
- ANXA2 (annexin A2)
- ASPM (assembly factor for spindle microtubules)
- ATP5MF-PTCD1 (ATP5MF-PTCD1 readthrough)
- ATP6V0E2 (ATPase H+ transporting V0 subunit e2)
- BASP1 (brain abundant membrane attached signal protein 1)
- BEND6 (BEN domain containing 6)
- BMP1 (bone morphogenetic protein 1)
- CA12 (carbonic anhydrase 12)
- CAP2 (cyclase associated actin cytoskeleton regulatory protein 2)
- CBX8 (chromobox 8)
- CCDC80 (coiled-coil domain containing 80)
- CD248 (CD248 molecule)
- CDC20 (cell division cycle 20)
- CDCA2 (cell division cycle associated 2)
- CDH11 (cadherin 11)
- CDK1 (cyclin dependent kinase 1)
- CENPW (centromere protein W)
- CEP15 (centrosomal protein 15)
- CEP55 (centrosomal protein 55)
- CIT (citron rho-interacting serine/threonine kinase)
- COL1A1 (collagen type I alpha 1 chain)
- COL1A2 (collagen type I alpha 2 chain)
- COL5A3 (collagen type V alpha 3 chain)
- COL6A3 (collagen type VI alpha 3 chain)
- CUEDC1 (CUE domain containing 1)
- DAGLA (diacylglycerol lipase alpha)
- DIAPH3 (diaphanous related formin 3)
- DIRAS1 (DIRAS family GTPase 1)
- DMP1 (dentin matrix acidic phosphoprotein 1)
- ECM1 (extracellular matrix protein 1)
- ELN (elastin)
- EPDR1 (ependymin related 1)
- FBLN2 (fibulin 2)
- FBN1 (fibrillin 1)
- FLNC (filamin C)
- FNDC10 (fibronectin type III domain containing 10)
- FSTL1 (follistatin like 1)
- GAS2L1 (growth arrest specific 2 like 1)
- GPX8 (glutathione peroxidase 8 (putative))
- IGFBP4 (insulin like growth factor binding protein 4)
- IL4R (interleukin 4 receptor)
- IRX3 (iroquois homeobox 3)
- KIF20A (kinesin family member 20A)
- LAMB1 (laminin subunit beta 1)
- LDAH (lipid droplet associated hydrolase)
- LIMS2 (LIM zinc finger domain containing 2)
- LIPA (lipase A, lysosomal acid type)
- LOXL1 (lysyl oxidase like 1)
- LPCAT4 (lysophosphatidylcholine acyltransferase 4)
- MACIR (macrophage immunometabolism regulator)
- MAP1A (microtubule associated protein 1A)
- MAP1B (microtubule associated protein 1B)
- MDGA1 (MAM domain containing glycosylphosphatidylinositol anchor 1)
- MEIS3 (Meis homeobox 3)
- MKI67 (marker of proliferation Ki-67)
- MMP15 (matrix metallopeptidase 15)
- MMP2 (matrix metallopeptidase 2)
- MYBL2 (MYB proto-oncogene like 2)
- NCAPG (non-SMC condensin I complex subunit G)
- NOTCH3 (notch receptor 3)
- NUF2 (NUF2 component of NDC80 kinetochore complex)
- OLFM2 (olfactomedin 2)
- OLFML2B (olfactomedin like 2B)
- OLFML3 (olfactomedin like 3)
- PAQR4 (progestin and adipoQ receptor family member 4)
- PBK (PDZ binding kinase)
- PCDH18 (protocadherin 18)
- PKP3 (plakophilin 3)
- PLAU (plasminogen activator, urokinase)
- POSTN (periostin)
- PRSS23 (serine protease 23)
- PRTFDC1 (phosphoribosyl transferase domain containing 1)
- PRXL2B (peroxiredoxin like 2B)
- RAC2 (Rac family small GTPase 2)
- S100A4 (S100 calcium binding protein A4)
- SORCS2 (sortilin related VPS10 domain containing receptor 2)
- SPOCK1 (SPARC (osteonectin), cwcv and kazal like domains proteoglycan 1)
- SRPX (sushi repeat containing protein X-linked)
- STK32C (serine/threonine kinase 32C)
- SYT11 (synaptotagmin 11)
- TAX1BP3 (Tax1 binding protein 3)
- TBX2 (T-box transcription factor 2)
- TGFBI (transforming growth factor beta induced)
- THY1 (Thy-1 cell surface antigen)
- TK1 (thymidine kinase 1)
- TOP2A (DNA topoisomerase II alpha)
- TPX2 (TPX2 microtubule nucleation factor)
- TRPA1 (transient receptor potential cation channel subfamily A member 1)
- TUBB3 (tubulin beta 3 class III)
- UBE2C (ubiquitin conjugating enzyme E2 C)
- VEGFC (vascular endothelial growth factor C)
- ZWINT (ZW10 interacting kinetochore protein)

Set: osteocyte - Knee
